TG(20:0/22:2(13Z,16Z)/22:2(13Z,16Z))
Homo sapiens, Harmonizome dataset HMDB Metabolites of Enzymes

Link: http://www.hmdb.ca/metabolites/HMDB46013
Set type: metabolite
Association: protein-metabolite associations by manual literature curation
Measurement: association by literature curation

Genes (34):
APOA1, APOA4, APOA5, APOB, APOC3, APOE, CD36, CEL, CES1, CETP, CPT1A, CPT1B, CPT2, DGAT1, DGAT2, LIPA, LIPC, LIPE, LIPF, LIPG, LPL, MGLL, MOGAT1, MOGAT2, MOGAT3,
MTTP, P4HB, PLB1, PNLIP, PNLIPRP1, PNLIPRP2, PNPLA3, PNPLA4, SLC27A1
